Structure: Mullerian tubercle
Species: Mus musculus
Database: Alliance of Genome Resources curated wild-type expression
Identifier: EMAPA:18328
Parent terms: part of female reproductive system; part of female associated reproductive structure
Aspect: anatomical structure

Genes expressed here (3):
- Ar (androgen receptor): (TS24, RNA in situ) PMID:9533962
- Bmp7 (bone morphogenetic protein 7): (TS25, knock-in reporter) PMID:19159697
- Elf3 (E74-like factor 3): (TS23, RNA in situ)
